Organism: Xenopus laevis
Source: Gene Ontology annotations
Aspect: biological process
Evidence codes: IEA electronic annotation; ISS sequence or structural similarity

Genes annotated directly: acts upstream of or within, IEA (6):
atp13a2.L, lonp1.L, prdx5.L, prdx5.S, pycr1.L, rad52.S

Genes annotated directly: acts upstream of or within, ISS (4):
brf2.S, fbxo31.L, fbxo31.S, foxo3.L

Further genes annotated to more specific terms (2):
rela.L, romo1.L

GO term: cellular response to oxidative stress
Any process that results in a change in state or activity of a cell (in terms of movement, secretion, enzyme production, gene expression, etc.) as a result of oxidative stress, a state often resulting from exposure to high levels of reactive oxygen species, e.g. superoxide anions, hydrogen peroxide (H2O2), and hydroxyl radicals.
Identifier: GO:0034599
Parent terms: is a response to oxidative stress; is a cellular response to chemical stress
Child terms with annotated genes: cellular response to reactive oxygen species (2)
